HP_GAIT_IMBALANCE
Homo sapiens, MSigDB 2026.2.Hs, Human Phenotype Ontology

Gait imbalance

Exact source: HP:0002141

Members (91):
- ADGRG1 (adhesion G protein-coupled receptor G1)
- ADGRV1 (adhesion G protein-coupled receptor V1)
- ALS2 (alsin Rho guanine nucleotide exchange factor ALS2)
- ARL6 (ARF like GTPase 6)
- ATL1 (atlastin GTPase 1)
- ATL3 (atlastin GTPase 3)
- ATP5F1D (ATP synthase F1 subunit delta)
- ATXN1 (ataxin 1)
- ATXN10 (ataxin 10)
- ATXN7L3 (ataxin 7 like 3)
- BAZ1B (bromodomain adjacent to zinc finger domain 1B)
- BBS1 (Bardet-Biedl syndrome 1)
- BCAS3 (BCAS3 microtubule associated cell migration factor)
- BUD23 (BUD23 rRNA methyltransferase and ribosome maturation factor)
- CAPN1 (calpain 1)
- CCDC28B (coiled-coil domain containing 28B)
- CDH23 (cadherin related 23)
- CHD4 (chromodomain helicase DNA binding protein 4)
- CLIP2 (CAP-Gly domain containing linker protein 2)
- DEAF1 (DEAF1 transcription factor)
- DNAJC30 (DnaJ heat shock protein family (Hsp40) member C30)
- DNAJC6 (DnaJ heat shock protein family (Hsp40) member C6)
- EIF4H (eukaryotic translation initiation factor 4H)
- ELFN1 (extracellular leucine rich repeat and fibronectin type III domain containing 1)
- ELN (elastin)
- ERLIN2 (ER lipid raft associated 2)
- ESPN (espin)
- FBXO7 (F-box protein 7)
- FDXR (ferredoxin reductase)
- FKBP6 (FKBP prolyl isomerase family member 6 (inactive))
- FLNC (filamin C)
- FXN (frataxin)
- GALT (galactose-1-phosphate uridylyltransferase)
- GDAP2 (ganglioside induced differentiation associated protein 2)
- GTF2I (general transcription factor IIi)
- GTF2IRD1 (GTF2I repeat domain containing 1)
- GTF2IRD2 (GTF2I repeat domain containing 2)
- HK1 (hexokinase 1)
- HTRA2 (HtrA serine peptidase 2)
- HTT (huntingtin)
- KAT6A (lysine acetyltransferase 6A)
- LIMK1 (LIM domain kinase 1)
- LRRK2 (leucine rich repeat kinase 2)
- MAPT (microtubule associated protein tau)
- MAU2 (MAU2 sister chromatid cohesion factor)
- METTL27 (methyltransferase like 27)
- MLXIPL (MLX interacting protein like)
- MPV17 (mitochondrial inner membrane protein MPV17)
- MYO7A (myosin VIIA)
- NCF1 (neutrophil cytosolic factor 1)
- NDUFA1 (NADH:ubiquinone oxidoreductase subunit A1)
- OCA2 (OCA2 melanosomal transmembrane protein)
- PAN2 (poly(A) specific ribonuclease subunit PAN2)
- PARK7 (Parkinsonism associated deglycase)
- PCDH15 (protocadherin related 15)
- PDZD7 (PDZ domain containing 7)
- PIGG (phosphatidylinositol glycan anchor biosynthesis class G (EMM blood group))
- PIK3R5 (phosphoinositide-3-kinase regulatory subunit 5)
- PINK1 (PTEN induced kinase 1)
- PMP22 (peripheral myelin protein 22)
- PODXL (podocalyxin like)
- PPP2R5C (protein phosphatase 2 regulatory subunit B'gamma)
- PRKN (parkin RBR E3 ubiquitin protein ligase)
- PUS3 (pseudouridine synthase 3)
- RFC2 (replication factor C subunit 2)
- RNASEH1 (ribonuclease H1)
- RRM2B (ribonucleotide reductase regulatory TP53 inducible subunit M2B)
- SETX (senataxin)
- SLC2A3 (solute carrier family 2 member 3)
- SLC52A3 (solute carrier family 52 member 3)
- SNCA (synuclein alpha)
- SPEN (spen family transcriptional repressor)
- SPG7 (SPG7 matrix AAA peptidase subunit, paraplegin)
- SPTLC1 (serine palmitoyltransferase long chain base subunit 1)
- SPTLC2 (serine palmitoyltransferase long chain base subunit 2)
- STX1A (syntaxin 1A)
- SYNJ1 (synaptojanin 1)
- TAF1 (TATA-box binding protein associated factor 1)
- TBL2 (transducin beta like 2)
- TELO2 (telomere maintenance 2)
- TMEM270 (transmembrane protein 270)
- TTBK2 (tau tubulin kinase 2)
- UBE3A (ubiquitin protein ligase E3A)
- UCHL1 (ubiquitin C-terminal hydrolase L1)
- USH1C (USH1 protein network component harmonin)
- USH1G (USH1 protein network component sans)
- USH2A (usherin)
- VCP (valosin containing protein)
- VPS13C (vacuolar protein sorting 13 homolog C)
- VPS37D (VPS37D subunit of ESCRT-I)
- WHRN (whirlin)
